U4/U6 snRNP
Homo sapiens, Enrichr library Jensen COMPARTMENTS

Set type: proteins located in a subcellular compartment
Resource: http://compartments.jensenlab.org/

Genes (38):
SNORD30 SUCLG2 SNRPC NOP58 SF3A2 RNU4ATAC CBS PRPF4 PRPF31 RPS13 SF3B1 NOP56 PPIH LSM4 RRP9 SNRPD1 CSNK2A1 COIL SF3B2 RUVBL2 PRPF3 RNU6ATAC FBL RUVBL1 SNRPA
SNU13 SNORD44 TXNL4A SNRNP70 SART3 RNU12-2P SNRNP200 CDC40 SSB EFTUD2 CDC5L PRPF6 SF3A3
